TSHZ3 (teashirt zinc finger homeobox 3)
Homo sapiens, ChEA3 tissue library, retina

Content: genes co-expressed with the factor in samples of this tissue

Co-expressed genes (300):
USP44, SHROOM2P1, CDY4P, CLEC11A, ADAMTS2, MRGPRF, HBD, CD248, RP11-100G15.10, DPP4, AP000350.6, COL6A3, PAMR1, EMILIN1, MT1L, RP11-404P21.9, CNOT6LP1, GALNT5, TEX29, ANO4, RAC2, FZD7, CHRM2, MRAS, GPR20,
ARID5B, PCOLCE, SHISA3, GDF5, ANPEP, HGF, TRPA1, TBX3, CTHRC1, PDE5A, PTGER2, PRRX2, FOXF1, AGKP1, COL6A1, PDGFRA, PYCARD, BDKRB2, RP11-322D14.1, CCDC117, HSPE1P21, COL6A2, MSX2, TNFRSF19, TNFRSF11B,
CCN4, COL1A2, PCDH18, APCDD1L, SPESP1, ACTG2, APPBP2, UFM1, RIPOR3, MYOCD, MMP1, PRKG1, RTL8B, CTF2P, ANKRD36BP1, ARMCX3, IGFBP5, FTL, PKNOX2, RP13-461N9.2, B3GNTL1P1, MT-CO1, CLDN23, PNLDC1, LTBP1,
KISS1, SEC24A, KRTAP5-1, CPED1, TMEM200C, SEC31A, CAVIN3, TENT5C, DPH3, SNAI2, HOXB5, YBX2, ARHGAP20, EYA4, RECK, TBX5, ARRDC4, TMEM119, YPEL5, TRPS1, PTGS1, NEO1, ZBTB21, COL1A1, COL12A1,
YTHDF3, MAPK6, CTD-2210A23.1, BDKRB1, CCDC68, UBQLN2, LL0XNC01-138C3.2, PIEZO2, RAB14, OCRL, BEX4, ALDH1L2, CNN1, RFX8, MT-CYB, MKX, LYPD1, ZNF469, S1PR2, HSPB2, PALLD, ADAM33, APOA5, PDE4A, RP11-244N20.7,
KDELR3, SEL1L, MMD, VLDLR, RND3, RP1-140K8.3, FILIP1L, PRR18, PCDHGA12, RP11-301M17.1, RPL7AP28, H3P4, RAB5B, ZCCHC13, ZNF275, SLC2A10, HOXA5, PTPN21, MAP2K4, ST13, CCNK, MT-CO3, RHOQ, TNFRSF21, UBQLN4P1,
RCN3, RP11-21G15.1, CREBBP, MIMS2, ZFY, SPCS3, GNA13, ADGRA2, DOCK6, TM6SF2, EBF4, MB21D2, RP11-861L17.2, HECA, TRBV11-3, CXADR, SERF1AP1, ANGPT1, CEBPG, KDM6B, UBE4A, PTP4A1, MAJIN, PYROXD1, WNT2,
CCDC120, POSTN, PPP1CB, ZCCHC14, TEK, STX12, SPTY2D1, MTSS2, TM9SF2, USO1, EIF1B, MFAP4, ZZEF1, HHIPL1, OXCT2P1, RAB5A, FAT1, EIF5, GYPC, NLGN4Y, MCAM, TRPV2, MMGT1, NAA30, SP5,
ACVRL1, RP11-715F3.1, MAP3K2, TBL1X, HSD3BP5, ZNF280B, JAZF1, SLC17A9, SLC2A13, CDR2L, AC006539.3, NOTCH3, IFNA20P, RP13-210D15.9, SLC9A9, PSTPIP2, ACBD3, UBQLN1, MAPK1, GOLGA5, TMTC1, CCNI, RP11-807C20.2, H3-7, OR6C1,
DSEL, TSC22D2, ADRA1D, KB-226F1.4, GPC4, PLAGL2, ISCA1P4, SYTL2, IL1R1, PIK3C2A, SMPDL3A, BRD4, HMGN1P34, H2BP2, ZNF582, LIG4, PTP4A2, EP300, CHAC1, TWSG1, TRAM1, XPO7, FOXL1, SEPTIN11, TBC1D3P6,
FRS2, HIC1, IRS2, EFCC1, TAF3, KRTAP5-2, SELENOM, OTUD1, KRT31, SC5D, USP7, ANKRD30BL, YOD1, C19orf67, TMEM47, AKIRIN2, EVC2, FOXN3, BX842568.2, MT-ND1, TP53BP2, EFNB1, VN1R84P, PRR14L, HDLBP,
TIMM8AP1, H2BP1, FGF7, KRT18P41, TMEM248, RAB11A, CLTC, DLGAP4, LOC102723475, NFATC2, ARPP19, HSPB2-C11orf52, RP11-15E18.5, IGFBP4, MASP1, WASL, C19orf12, TMED5, MSMO1, SREBF2, SERTAD2, KIF5B, AC107982.4, RP11-717A5.1, RALA
